# cardiac atrium morphogenesis (GO:0003209)

Organism: Danio rerio
Source: FishEnrichr library GO Biological Process GeneRIF Predicted zscore
Set type: genes predicted for the term from their co-expression with genes already linked to it

Genes (87):
- actc2 (actin, alpha, cardiac muscle 2)
- actn2b (actinin, alpha 2b)
- adgra2 (adhesion G protein-coupled receptor A2)
- ahr2 (aryl hydrocarbon receptor 2)
- aqp8a.1 (aquaporin 8a, tandem duplicate 1)
- avpr1aa (arginine vasopressin receptor 1Aa)
- bag3 (BAG cochaperone 3)
- bmp10 (bone morphogenetic protein 10)
- cav1 (caveolin 1)
- cdh2 (cadherin 2, type 1, N-cadherin (neuronal))
- cdh5 (cadherin 5)
- dtnba (dystrobrevin, beta a)
- dusp6 (dual specificity phosphatase 6)
- ednraa (endothelin receptor type Aa)
- efnb2b (ephrin B2b)
- ehd1b (EH domain containing 1b)
- eng (endoglin)
- epas1b (endothelial PAS domain protein 1b)
- erg (ETS transcription factor ERG)
- fermt2 (FERM domain containing kindlin 2)
- fgf3 (fibroblast growth factor 3)
- flt1 (fms related receptor tyrosine kinase 1)
- foxc1a (forkhead box C1a)
- gapdh (glyceraldehyde-3-phosphate dehydrogenase)
- gas6 (growth arrest specific 6)
- gata4 (GATA binding protein 4)
- gata5 (GATA binding protein 5)
- gata6 (GATA binding protein 6)
- ghrb (growth hormone receptor b)
- gna12a (G protein subunit alpha 12a)
- heg1 (heart development protein with EGF like domains 1)
- hspb11 (heat shock protein, alpha-crystallin-related, b11)
- hspb7 (heat shock protein family B (small) member 7)
- igf2b (insulin like growth factor 2b)
- igfbp6b (insulin like growth factor binding protein 6b)
- il4r.1 (interleukin 4 receptor, tandem duplicate 1)
- il6st (interleukin 6 cytokine family signal transduce)
- inppl1a (inositol polyphosphate phosphatase like 1a)
- itga5 (integrin subunit alpha 5)
- jam3b (junctional adhesion molecule 3b)
- kank3 (KN motif and ankyrin repeat domains 3)
- kcnh6a (potassium voltage-gated channel subfamily H member 6a)
- kdr (kinase insert domain receptor (a type III receptor tyrosine kinase))
- ldb3a (LIM domain binding 3a)
- lpp (LIM domain containing preferred translocation partner in lipoma)
- lrrc39 (leucine rich repeat containing 39)
- ltbp3 (latent transforming growth factor beta binding protein 3)
- mcamb (melanoma cell adhesion molecule b)
- mef2ca (myocyte enhancer factor 2ca)
- mical2a (microtubule associated monooxygenase, calponin and LIM domain containing 2a)
- msna (moesin a)
- msrb3 (methionine sulfoxide reductase B3)
- mustn1b (musculoskeletal, embryonic nuclear protein 1b)
- myo18ab (myosin XVIIIA b)
- myo1cb (myosin Ic, paralog b)
- myo1ea (myosin IEa)
- nkx2-5 (NK2 homeobox 5)
- notch1b (notch receptor 1b)
- nppa (natriuretic peptide A)
- nppb (natriuretic peptide B)
- plod1a (procollagen-lysine, 2-oxoglutarate 5-dioxygenase 1a)
- popdc1 (popeye domain cAMP effector 1)
- popdc2 (popeye domain cAMP effector 2)
- ppp2r3a (protein phosphatase 2, regulatory subunit B'', alpha)
- rbm24a (RNA binding motif protein 24a)
- rnf207b (ring finger protein 207b)
- rock2a (rho-associated, coiled-coil containing protein kinase 2a)
- spry4 (sprouty homolog 4 (Drosophila))
- stat3 (signal transducer and activator of transcription 3 (acute-phase response factor))
- tbx20 (T-box transcription factor 20)
- tbx5a (T-box transcription factor 5a)
- tgfb2 (transforming growth factor, beta 2)
- tgfb3 (transforming growth factor, beta 3)
- tie1 (tyrosine kinase with immunoglobulin-like and EGF-like domains 1)
- tmem88a (transmembrane protein 88 a)
- tnfrsf1a (tumor necrosis factor receptor superfamily, member 1a)
- tnnt2a (troponin T type 2a (cardiac))
- tpm4a (tropomyosin 4a)
- trim63a (tripartite motif containing 63a)
- trpv4 (transient receptor potential cation channel, subfamily V, member 4)
- unc45b (unc-45 myosin chaperone B)
- vclb (vinculin b)
- vgll4b (vestigial-like family member 4b)
- wnt4 (wingless-type MMTV integration site family, member 4)
- wwtr1 (WW domain containing transcription regulator 1)
- zeb1b (zinc finger E-box binding homeobox 1b)
- zfpm1 (zinc finger protein, FOG family member 1)
